# TRAMP-dependent tRNA surveillance pathway

Organism: Bos taurus
Source: Gene Ontology annotations
Aspect: biological process
Evidence codes: IBA biological aspect of ancestor

A nuclear tRNA surveillance pathway, dependent on the TRAMP exosome adaptor and the nuclear exosome.

Genes annotated directly: involved in, IBA (5):
EXOSC9 EXOSC3 EXOSC8 EXOSC2 ZCCHC7

Identifier: GO:0071038
Parent terms: is a nuclear RNA surveillance; is a tRNA surveillance
